Pathway: PDGF signaling pathway
Species: Mus musculus
Database: PANTHER Pathway, Enrichment Map gene sets
Identifier: P00047
Note: members projected from human orthologs

Genes (120):
- Mknk2 (MAP kinase-interacting serine/threonine kinase 2)
- Erf (Ets2 repressor factor)
- Itpr2 (inositol 1,4,5-triphosphate receptor 2)
- Myc (Myc proto-oncogene, bHLH transcription factor)
- Gabpa (GA repeat binding protein, alpha)
- Akt2 (Akt serine/threonine kinase 2)
- Stat3 (signal transducer and activator of transcription 3)
- Sos1 (SOS Ras/Rac guanine nucleotide exchange factor 1)
- Stat5a (signal transducer and activator of transcription 5A)
- Arhgap10 (Rho GTPase activating protein 10)
- Rps6ka2 (ribosomal protein S6 kinase A2)
- Rab11b (RAB11B, member RAS oncogene family)
- Shc3 (src homology 2 domain-containing transforming protein C3)
- Grap2 (GRB2-related adaptor protein 2)
- Nras (Nras proto-oncogene, GTPase)
- Raf1 (Raf1 proto-oncogene, serine/threonine kinase)
- Jun (Jun proto-oncogene, AP-1 transcription factor subunit)
- Srf (serum response factor)
- Ikbkb (inhibitor of kappaB kinase beta)
- Mapk1 (mitogen-activated protein kinase 1)
- Jak3 (Janus kinase 3)
- Pdgfrb (platelet derived growth factor receptor, beta polypeptide)
- Araf (Araf proto-oncogene, serine/threonine kinase)
- Grap (GRB2-related adaptor protein)
- Arhgap4 (Rho GTPase activating protein 4)
- Arhgap9 (Rho GTPase activating protein 9)
- Gsk3b (glycogen synthase kinase 3 beta)
- Erg (ETS transcription factor)
- Jak1 (Janus kinase 1)
- Mapk7 (mitogen-activated protein kinase 7)
- Mapkapk2 (MAP kinase-activated protein kinase 2)
- Gab2 (growth factor receptor bound protein 2-associated protein 2)
- Arhgap26 (Rho GTPase activating protein 26)
- Gsk3a (glycogen synthase kinase 3 alpha)
- Rerg (RAS-like, estrogen-regulated, growth-inhibitor)
- Jak2 (Janus kinase 2)
- Shc2 (SHC (Src homology 2 domain containing) transforming protein 2)
- Srgap3 (SLIT-ROBO Rho GTPase activating protein 3)
- Braf (B-Raf proto-oncogene, serine/threonine kinase)
- Gab1 (growth factor receptor bound protein 2-associated protein 1)
- Srgap1 (SLIT-ROBO Rho GTPase activating protein 1)
- Rps6ka6 (ribosomal protein S6 kinase A6)
- Arhgap6 (Rho GTPase activating protein 6)
- Rps6ka3 (ribosomal protein S6 kinase A3)
- Rps6ka4 (ribosomal protein S6 kinase A4)
- Pkn2 (protein kinase N2)
- Map2k1 (mitogen-activated protein kinase kinase 1)
- Hras (Hras proto-oncogene, GTPase)
- Vav1 (vav guanine nucleotide exchange factor 1)
- Pdgfb (platelet derived growth factor subunit B)
- Pdgfra (platelet derived growth factor receptor, alpha polypeptide)
- Stat1 (signal transducer and activator of transcription 1)
- Usf2 (upstream transcription factor 2)
- Fli1 (Fli1 proto-oncogene, ETS transcription factor)
- Pik3r1 (phosphoinositide-3-kinase regulatory subunit 1)
- Mapk3 (mitogen-activated protein kinase 3)
- Elf4 (E74 like ETS transcription factor 4)
- Pik3r2 (phosphoinositide-3-kinase regulatory subunit 2)
- Nin (ninein)
- Fev (FEV transcription factor, ETS family member)
- Mapk10 (mitogen-activated protein kinase 10)
- Sos2 (SOS Ras/Rho guanine nucleotide exchange factor 2)
- Pdpk1 (3-phosphoinositide dependent protein kinase 1)
- Rasa1 (RAS p21 protein activator 1)
- Ets1 (Ets proto-oncogene 1, transcription factor)
- Elp1 (elongator complex protein 1)
- Pik3ca (phosphatidylinositol-4,5-bisphosphate 3-kinase catalytic subunit alpha)
- Map2k2 (mitogen-activated protein kinase kinase 2)
- Nck2 (non-catalytic region of tyrosine kinase adaptor protein 2)
- Elf2 (E74-like factor 2)
- Arhgap5 (Rho GTPase activating protein 5)
- Fos (Fos proto-oncogene, AP-1 transcription factor subunit)
- Prkca (protein kinase C, alpha)
- Rps6kc1 (ribosomal protein S6 kinase C1)
- Shc1 (src homology 2 domain-containing transforming protein C1)
- Vav2 (vav guanine nucleotide exchange factor 2)
- Arhgap1 (Rho GTPase activating protein 1)
- Mknk1 (MAP kinase-interacting serine/threonine kinase 1)
- Elf3 (E74-like factor 3)
- Rps6ka1 (ribosomal protein S6 kinase A1)
- Stat5b (signal transducer and activator of transcription 5B)
- Etv3 (ets variant 3)
- Map3k4 (mitogen-activated protein kinase kinase kinase 4)
- Elk4 (ETS transcription factor ELK4)
- Itpr1 (inositol 1,4,5-trisphosphate receptor 1)
- Ophn1 (oligophrenin 1)
- Elf1 (E74 like ETS transcription factor 1)
- Map3k2 (mitogen-activated protein kinase kinase kinase 2)
- Mapk8 (mitogen-activated protein kinase 8)
- Arhgap8 (Rho GTPase activating protein 8)
- Pik3r5 (phosphoinositide-3-kinase regulatory subunit 5)
- Arhgap42 (Rho GTPase activating protein 42)
- Elk1 (ETS transcription factor ELK1)
- Stat6 (signal transducer and activator of transcription 6)
- Ninl (ninein-like)
- Arhgap12 (Rho GTPase activating protein 12)
- Itpr3 (inositol 1,4,5-triphosphate receptor 3)
- Vav3 (vav guanine nucleotide exchange factor 3)
- Stat4 (signal transducer and activator of transcription 4)
- Plcg1 (phospholipase C, gamma 1)
- Arhgap15 (Rho GTPase activating protein 15)
- Nck1 (non-catalytic region of tyrosine kinase adaptor protein 1)
- Rasa4 (RAS p21 protein activator 4)
- Pdgfrl (platelet-derived growth factor receptor-like)
- Plcg2 (phospholipase C, gamma 2)
- Pik3cd (phosphatidylinositol-4,5-bisphosphate 3-kinase catalytic subunit delta)
- Ehf (ets homologous factor)
- Grb2 (growth factor receptor bound protein 2)
- Pik3c3 (phosphatidylinositol 3-kinase catalytic subunit type 3)
- Chuk (conserved helix-loop-helix ubiquitous kinase)
- Elf5 (E74-like factor 5)
- Rps6kb2 (ribosomal protein S6 kinase B2)
- Spdef (SAM pointed domain containing ets transcription factor)
- Mapk15 (mitogen-activated protein kinase 15)
- Mapk6 (mitogen-activated protein kinase 6)
- Stat2 (signal transducer and activator of transcription 2)
- Pik3cb (phosphatidylinositol-4,5-bisphosphate 3-kinase catalytic subunit beta)
- Mycbp (MYC binding protein)
- Pdgfa (platelet derived growth factor, alpha)
- Rps6ka5 (ribosomal protein S6 kinase A5)
